Organism: Homo sapiens
Source: GeneSigDB
Tissue: Testicular
Study organism: Human
Platform: affy_HuGeneFL
Source paper: PMID 12384544, Table21

Genes (79):
- ALDOA (aldolase, fructose-bisphosphate A)
- ANKHD1-EIF4EBP3 (ANKHD1-EIF4EBP3 readthrough)
- ANXA1 (annexin A1)
- ANXA2 (annexin A2)
- ANXA4 (annexin A4)
- ANXA6 (annexin A6)
- AP3M1 (adaptor related protein complex 3 subunit mu 1)
- APOL1 (apolipoprotein L1)
- APOL3 (apolipoprotein L3)
- BTG1 (BTG anti-proliferation factor 1)
- CALD1 (caldesmon 1)
- CALM1 (calmodulin 1)
- CAVIN1 (caveolae associated protein 1)
- CCND1 (cyclin D1)
- CCT2 (chaperonin containing TCP1 subunit 2)
- CELF1 (CUGBP Elav-like family member 1)
- CLIC1 (CLIC family member 1)
- CLIC4 (CLIC family member 4)
- CLTC (clathrin heavy chain)
- COPG1 (coat protein complex I subunit gamma 1)
- COPZ1 (coat protein complex I subunit zeta 1)
- CTNNA1 (catenin alpha 1)
- DDB1 (damage specific DNA binding protein 1)
- DDX3X (DEAD-box helicase 3 X-linked)
- DDX5 (DEAD-box helicase 5)
- DNAAF4 (dynein axonemal assembly factor 4)
- EHD2 (EH domain containing 2)
- ETS1 (ETS proto-oncogene 1, transcription factor)
- FBXL3 (F-box and leucine rich repeat protein 3)
- FERMT2 (FERM domain containing kindlin 2)
- FTL (ferritin light chain)
- GNL3L (G protein nucleolar 3 like)
- GUCY1A1 (guanylate cyclase 1 soluble subunit alpha 1)
- HBA1 (hemoglobin subunit alpha 1)
- HLA-A (major histocompatibility complex, class I, A)
- HLA-DPB1 (major histocompatibility complex, class II, DP beta 1)
- HLA-E (major histocompatibility complex, class I, E)
- HNRNPA2B1 (heterogeneous nuclear ribonucleoprotein A2/B1)
- HNRNPC (heterogeneous nuclear ribonucleoprotein C)
- HNRNPK (heterogeneous nuclear ribonucleoprotein K)
- HNRNPM (heterogeneous nuclear ribonucleoprotein M)
- IFI30 (IFI30 lysosomal thiol reductase)
- IVNS1ABP (influenza virus NS1A binding protein)
- KANK2 (KN motif and ankyrin repeat domains 2)
- KPNA2 (karyopherin subunit alpha 2)
- LGALS2 (galectin 2)
- MET (MET proto-oncogene, receptor tyrosine kinase)
- MPC1 (mitochondrial pyruvate carrier 1)
- MYH10 (myosin heavy chain 10)
- NAT8 (N-acetyltransferase 8 (putative))
- NDUFC2 (NADH:ubiquinone oxidoreductase subunit C2)
- NNMT (nicotinamide N-methyltransferase)
- PALM2AKAP2 (PALM2 and AKAP2 fusion)
- PLIN2 (perilipin 2)
- PLTP (phospholipid transfer protein)
- PPP2R1A (protein phosphatase 2 scaffold subunit Aalpha)
- PRMT1 (protein arginine methyltransferase 1)
- PRUNE2 (prune homolog 2 with BCH domain)
- PSMB9 (proteasome 20S subunit beta 9)
- RMND5B (required for meiotic nuclear division 5 homolog B)
- RNF20 (ring finger protein 20)
- RPL15 (ribosomal protein L15)
- RPL24 (ribosomal protein L24)
- RPL27 (ribosomal protein L27)
- S100A9 (S100 calcium binding protein A9)
- SEC14L1 (SEC14 like lipid binding 1)
- SEC23B (SEC23 homolog B, COPII component)
- SOAT1 (sterol O-acyltransferase 1)
- SPTBN1 (spectrin beta, non-erythrocytic 1)
- SRP54 (signal recognition particle 54)
- STAT3 (signal transducer and activator of transcription 3)
- SUPT16H (SPT16 homolog, facilitates chromatin remodeling subunit)
- TMCO1 (transmembrane and coiled-coil domains 1)
- TRPC4AP (transient receptor potential cation channel subfamily C member 4 associated protein)
- TSC22D3 (TSC22 domain family member 3)
- UBB (ubiquitin B)
- VIM (vimentin)
- ZFR (zinc finger RNA binding protein)
- ZMYND11 (zinc finger MYND-type containing 11)

Signature: Testicular_Weinschenk02_98genes
Table 2 Identified MHC class I ligands a Peptides printed in bold are encoded by overexpressed genes. b Gene symbols and names refer to GeneCards (http://bioinformatics.weizmann.ac.il/cards); whenever possible  symbols approved by the HUGO Gene Nomenclature Committee were used. c http://www.licr.org/SEREX.html. d Expression in tumor relative to corresponding normal tissue; fold change is only given for genes included on the array; nc  no change; EET  exclusively expressed in tumor  not in normal tissue; EEN  exclusively expressed in normal tissue. e Ligands already published  see SYFPEITHI database (http://www.syfpeithi.de/) for references. f Peptide derived from sequence homologous in VIL2 and RDX. g No change for DDX3.
